Gene set: severe short stature
Species: Homo sapiens
Database: Harmonizome dataset HPO Gene-Disease Associations
Description: A severe degree of short stature, more than -4 SD from the mean corrected for age and sex. (Human Phenotype Ontology, HP_0003510)
Link: http://compbio.charite.de/hpoweb/showterm?id=HP:0003510
Set type: phenotype
Association: gene-phenotype associations by mapping disease genes to disease phenotypes
Measurement: association by data aggregation

Genes (25):
ALDH18A1 ATP8B1 B3GALT6 CANT1 COL2A1 CTSA DLL3 DLX5 ERCC4 ERCC6 FAM111A FBN1 FLNB GH1 GLB1 GORAB IDS INPPL1 NIN PEX7 PTH1R RMRP STAT5B TBX6 TRPV4
